craniofacial microsomia
Homo sapiens, GenCC gene-disease validity submissions

Identifier: MONDO:0015397

Genes (3):
- MYT1 (myelin transcription factor 1): limited (autosomal dominant, G2P) PMID:27358179
- EYA3 (EYA transcriptional coactivator and phosphatase 3): limited (autosomal dominant, PanelApp Australia) PMID:33475861
- AMIGO2 (adhesion molecule with Ig like domain 2): limited (autosomal dominant, Ambry Genetics)
